Organism: Homo sapiens
Source: Harmonizome dataset DisGeNET Gene-Disease Associations
Set type: disease
Association: gene-disease associations curated from genetic association studies
Measurement: genetic association by data aggregation from genome-wide association and other genetic association studies

Genes (79):
AHSG, ALMS1, AMACR, AMH, APOA1, BGLAP, BMP15, BMPR1B, BRD2, CGB3, CLPP, COQ2, CTDP1, CYB5A, CYP17A1, CYP19A1, DCAF17, DHH, DMRT3, FANCA, FANCB, FANCC, FANCD2, FANCE, FOXL2,
FSHB, FSHR, GALT, GATA4, GNAS, GNRH1, GNRHR, ITGB6, LEP, LEPR, LHB, LHCGR, LMNA, MAMLD1, MAP3K1, MCM8, MCM9, MGME1, MPLKIP, MRE11, MT-ATP6, NR0B1, NR5A1, NUP107, PMM2,
POLD1, POLG, POLR1C, POLR3A, POLR3B, POMC, PRL, PTH, PTHLH, REN, RIN2, RRM2B, SAMD9, SCP2, SHANK3, SHOX, SIL1, SLC29A3, SOHLH1, SOX9, SRY, TAC3, TACR3, TWNK, TYMP,
VAMP7, WT1, WWOX, ZFPM2

Gene list: Primary Hypogonadism
Link: https://www.disgenet.org/browser/0/1/0/C0948896
